Gene list: serine transmembrane transporter activity
Species: Homo sapiens
Database: Harmonizome dataset GO Molecular Function Annotations 2023
Description: Catalysis of the transfer of serine from one side of a membrane to the other. Serine is 2-amino-3-hydroxypropanoic acid. (Gene Ontology, GO_0022889)
Link: http://amigo.geneontology.org/amigo/term/GO:0022889
Set type: molecular function
Association: gene-molecular function associations from curated gene annotations
Measurement: association by literature curation

Genes (9):
SERINC3 SERINC5 SFXN1 SFXN2 SFXN3 SLC1A4 SLC38A2 SLC38A5 SLC7A10
